# rno-miR-3084a-5p

Organism: Rattus norvegicus
Source: miRDB v6.0
Method: targets predicted by MirTarget, scored from 50 to 100; a score above 80 is most likely real

Predicted targets, score 80 to 90 (40):
C1h9orf85, Cdkn2c, Cyp4a8, Eny2, Grem2, Hps3, Isca2, Laptm5, Lhfpl6, Lpar3, Mphosph9, Mycn, Naa15, Paqr4, Parl, Pggt1b, Pou3f2, Prss23, Psmd7, Qrich1, Rb1cc1, Siah1, Slc10a2, Slc12a3, Slc7a11,
Slco2b1, Snx27, Tmc8, Tmem106b, Tmem268, Tnpo1, Tslig2, Tubgcp3, Vdac1, Ybx3, Zbtb25, Zdhhc2, Zfp286a, Zfp367, Zfp36l1

Predicted targets, score 90 to 100 (9):
- Map3k7 (mitogen activated protein kinase kinase kinase 7)
- Aldh1a2 (aldehyde dehydrogenase 1 family, member A2)
- Serpina3m (serpin family A member 3M)
- Zfp846 (zinc finger protein 846)
- Rlig1 (RNA 5'-phosphate and 3'-OH ligase 1)
- Ubxn8 (UBX domain protein 8)
- Irf2bp1 (interferon regulatory factor 2 binding protein 1)
- Rfk (riboflavin kinase)
- Ccdc126 (coiled-coil domain containing 126)
